Organism: Homo sapiens
Source: Enrichr library BioPlex 2017
Set type: proteins that physically interact with the named protein or belong to its complex
Resource: http://bioplex.hms.harvard.edu/

Genes (19):
- CDK1 (cyclin dependent kinase 1)
- IKZF5 (IKAROS family zinc finger 5)
- LACC1 (laccase domain multifunctional purine nucleosidase 1)
- PTGR3 (prostaglandin reductase 3)
- CCNB1 (cyclin B1)
- FZR1 (fizzy and cell division cycle 20 related 1)
- GAS2L1 (growth arrest specific 2 like 1)
- CDKN1B (cyclin dependent kinase inhibitor 1B)
- CDT1 (chromatin licensing and DNA replication factor 1)
- CCNE1 (cyclin E1)
- CDK3 (cyclin dependent kinase 3)
- CCNA2 (cyclin A2)
- CDK2 (cyclin dependent kinase 2)
- CCNB2 (cyclin B2)
- GMNN (geminin DNA replication inhibitor)
- CAMK1D (calcium/calmodulin dependent protein kinase ID)
- CDC20 (cell division cycle 20)
- CKS1B (CDC28 protein kinase regulatory subunit 1B)
- PKMYT1 (protein kinase, membrane associated tyrosine/threonine 1)

Set: CKS2
